response to electrical stimulus involved in regulation of muscle adaptation (GO:0014878)
Homo sapiens, miEAA, GO Annotations indirect mature

microRNAs (22):
- hsa-miR-130b-5p
- hsa-miR-23a-3p
- hsa-miR-26b-5p
- hsa-miR-29a-3p
- hsa-miR-335-5p
- hsa-miR-3660
- hsa-miR-3667-3p
- hsa-miR-4256
- hsa-miR-4526
- hsa-miR-4762-3p
- hsa-miR-490-3p
- hsa-miR-516a-3p
- hsa-miR-516b-3p
- hsa-miR-6719-3p
- hsa-miR-6730-3p
- hsa-miR-6734-3p
- hsa-miR-6795-3p
- hsa-miR-6815-3p
- hsa-miR-6826-3p
- hsa-miR-6868-3p
- hsa-miR-6887-3p
- hsa-miR-7162-5p
